Transcription factor: ZFP3 (ZFP3 zinc finger protein)
Species: Homo sapiens
Database: ChEA3 tissue library, all tissues
Content: genes co-expressed with the factor in samples of this tissue

Co-expressed genes (300):
TACR1, RP11-723O4.3, RP11-146E13.5, RP11-335E14.1, ZNF671, OMA1, ZNF658B, ANKRD36, KRT8P5, TAS2R13, TAS2R6P, DNAJC12, RP11-496I2.5, PCDHAC2, DSCAML1, DUSP19, BNIP3P42, RPL23AP36, DDX11L5, ZNF827, FAM86B2, AC007326.9, CACNA1E, SDR42E1, RP11-430C7.2,
ZNF300P1, CTD-2302E22.5, GAPDHP55, AK3P3, OR2L13, REDIC1, TSPYL1, PLPPR1, SETDB2, CFAP221, ANKZF1, SAR1B, ZDHHC13, INTS4P2, PAM, GPR12, CICP4, AC000041.8, LLNLR-285B5.1, PRXL2C, TUBG2, GPR161, SUGT1, DUSP18, USP9Y,
ALDH8A1, CCDC39, ANKRD20A19P, FGF12, VPS13C, ZNF331, GPSM2, OR51B8P, ANKRD27, DNAH6, SAXO2, DRC3, SUMO2P19, RP11-460G11.2, CABCOCO1, ZNF433, THAP5, DNAH12, DNAJC3, ZC3H11A, IAPP, SLC8A3, RP11-339B21.8, ZFAND4, RP11-495P10.10,
ECT2L, NELL1, ZDHHC2, FBXL3, TXNL1, DNAAF1, CCDC171, TULP4, ANKRD10, COL5A3, SRPRB, PFKFB2, RP11-4K3__A.3, TMED4, N4BP2L2, CYYR1, NFIB, SNX29, EFHB, DEPTOR, RP11-956A19.1, LIN7C, DNAH9, OR1R1, AL031664.1,
SPEF2, XX-CR54.1, DNAJC24, LINC02898, ELMO1, RP11-454L9.2, USF3, PDS5B, UBE4A, TMEM231, PKMP3, HYDIN, RP1, PTP4A2P1, CFAP44, AC108448.2, NYAP2, TEKT4, TOGARAM2, ZNF805, EVC2, DLG2, DNAH10, CDHR3, ZNF548,
ELMOD1, OLFM5P, ZNF575, ZNF559, DNAH5, ADGB, VWA7, RABGAP1L, KLHL24, RP1-228P16.7, NWD1, BEAN1, PARM1, PRORSD1P, FAM229B, RNPC3, ZNF654, ANKRD44, NAT16, GIPR, SPAG17, LDAH, SULT1C5P, RP11-611L7.2, CELF2,
ANKUB1, FAM76A, HACD1, NAPEPLD, KIAA0825, ZNF841, APOBEC4, PPIEL, CIBAR2, TSPAN2, OLA1P3, AC004980.9, DNAH3, KLF8, CRHBP, ZC3H11B, RP5-867C24.1, SEC24B, ARHGAP24, EIF4ENIF1, ARSG, RNF217, EPM2A, RP3-405J10.2, OCLN,
DTHD1, CFAP70, IFT38, DNAH7, SUSD4, APPL2, PACRG, ATP6V0E1P1, ZNF791, ZNF155, SLC40A1, SSBP2, SOX5, MARCHF7, DCDC1, PDK4, SYN3, SPDYE8, CTD-3222D19.2, RP1-76C18.1, UVSSA, SNTN, FYB2, TUBA4B, ZNF568,
CHD9, RIN2, MYB, CATSPER2, DYNAP, GGNBP1, LDHAP2, TXLNA, ASB8, SEC11C, MS4A8, STK33, RP13-228J13.5, MORN5, CTC-281F24.3, CEP57L1, RP11-455G16.1, KCNRG, AHSA2P, SETBP1, ICA1L, REV3L, SCAF11, TMEM232, C1orf87,
RP11-320P11.1, CEP126, FAM217B, ZNF607, RP5-1063M23.3, ZNF470, DDX25, KCNV1, RP11-586D19.1, AC024560.3, ZNF136, RPL23AP93, SCT, CARMIL1, NHLRC4, RASGRF1, CTC-493P15.2, PARP9, RP11-492D6.3, CCDC146, KLHL28, EFCAB6, CFAP43, PLEKHG7, SEC22B,
C11orf16, CCDC116, WASHC4, IGFL4, OVOL3, RASA4CP, ARMCX4, CFAP45, RP11-33B1.1, FAM216B, SYNDIG1L, STAM2, ARHGEF6, KLHDC1, LYSMD1, C1orf174, IL5RA, HERPUD1, MAML2, PNPLA1, ZNF550, CFAP206, ENO1P1, STX17, RP11-346C16.1,
GTF2IRD2B, RPL9P2, AP002962.1, TOX4, SMIM22, ZNF436, RP11-404K5.1, ARFGEF1, LDLRAD1, TAF9BP1, RP11-123N4.4, FATE1, RSPH1, CTD-2301A4.3, GCNT4, GRIK2, MYCBPAP, AOPEP, DNAH2, CDH26, MPL, SOAT1, RP11-5A11.1, SGPL1, RP11-467J12.4
